microRNA set: spinal cord dorsal/ventral patterning (GO:0021513)
Species: Homo sapiens
Database: miEAA, GO Annotations indirect mature

microRNAs (35):
hsa-miR-6769a-5p, hsa-miR-466, hsa-miR-92a-2-5p, hsa-miR-4260, hsa-miR-6793-3p, hsa-miR-4651, hsa-miR-223-5p, hsa-miR-4664-5p, hsa-miR-342-5p, hsa-miR-574-5p, hsa-miR-541-3p, hsa-miR-6855-5p, hsa-miR-4464, hsa-miR-6867-5p, hsa-miR-6812-5p, hsa-miR-6747-5p, hsa-miR-6769b-5p, hsa-miR-4789-3p, hsa-miR-4643, hsa-miR-26b-5p, hsa-miR-6740-5p, hsa-miR-1-3p, hsa-miR-4455, hsa-miR-654-5p, hsa-miR-4748,
hsa-miR-95-5p, hsa-miR-218-5p, hsa-miR-6737-5p, hsa-miR-6819-5p, hsa-miR-608, hsa-miR-3650, hsa-miR-5572, hsa-miR-31-5p, hsa-miR-450a-2-3p, hsa-miR-3170
